P2.a
Caenorhabditis elegans, WormBase anatomy annotations

descendent cell of P2, anterior

Identifier: WBbt:0006878
Parent terms: is a post-embryonic cell

Genes expressed here (5):
- ceh-6 (Homeobox protein ceh-6): WBPaper00004617
- cki-1 (Cyclin-dependent kinase inhibitor 1): WBPaper00003201
- nlp-26 (Neuropeptide-Like Protein): WBPaper00059670
- pig-1 (Maternal embryonic leucine zipper kinase): uncertain, WBPaper00027680
- ref-2 (Zinc finger transcription factor ref-2): WBPaper00005355
